Relations of Homo sapiens SMC5 in MSigDB transcription factor motif sets, through Pathway Commons

SMC5 has its expression controlled by LEF1; NRF1.